Organism: Xenopus tropicalis
Source: Gene Ontology annotations
Aspect: cellular component
Evidence codes: IBA biological aspect of ancestor; IEA electronic annotation; ISS sequence or structural similarity

Genes annotated directly (5):
- bbs4 (Bardet-Biedl syndrome 4): located in, ISS
- ift43 (intraflagellar transport 43): located in, ISS; IEA | is active in, IBA
- cfap20 (cilia and flagella associated protein 20): located in, ISS
- tmem138 (transmembrane protein 138): located in, ISS; IEA | is active in, IBA
- daw1 (dynein assembly factor with WDR repeat domains 1): located in, ISS

Genes annotated directly: located in, IEA (82):
mks1, pkd2, cfap144, enkd1, LOC101734627, cimip2c, cbl, tekt1, dzank1, tekt3, sufu, pkd1l1, tmem218, dnaaf11, enkur, tmem80, cfap53, cibar1, pik3r4, dnajc27, rpgrip1, dnaaf1, anxa1, kif19, kif3a,
LOC101734556, inpp5e, kif7, cimip2b, ift81, tekt2, hydin, pkd1, LOC100496797, ift172, rilp, XB5950141, cfap20dc, rpgrip1l, cibar2, gpr83, ift22, adcy5, tekt4, odf2l, odad3, cfap157, LOC100489992, tbc1d32, arl13b,
nek4, gpr83.2, hyls1, dnah14, cfap263, rabl2b, mok, tektl1, myoc, rpgr, LOC116409534, cplane2, kif27, dvl2, cfap184, ift140, ankmy2, rab34, dnai1, cfap221, tmem237, gpr19, macir, eml6, dnah6,
tubd1, ace2, tubz1, pdgfra, eml5, b9d2, b9d1

Genes annotated directly: located in, IEA | is active in, IBA (14):
cep104, cfap47, cilk1, dlec1, ift25, ift38, ift80, mak, nek8, nphp1, npy2r, pdzd7, smo, wdr19

Genes annotated directly: located in, ISS; IEA (10):
flcn, rilpl2, ift56, armc9, ift70a, ift20, nphp3, cep41, rilpl1, ift122

Genes annotated directly: is active in, IBA (39):
- alpk1 (alpha kinase 1)
- ankrd24 (ankyrin repeat domain 24)
- anks3 (ankyrin repeat and sterile alpha motif domain containing 3)
- ccdc40 (coiled-coil domain 40 molecular ruler complex subunit)
- ccdc66 (coiled-coil domain containing 66)
- drc3 (dynein regulatory complex subunit 3)
- elmod1 (ELMO/CED-12 domain containing 1)
- elmod3 (ELMO/CED-12 domain containing 3)
- ift27 (intraflagellar transport 27)
- ift52 (intraflagellar transport 52)
- ift57 (intraflagellar transport 57)
- ift74 (intraflagellar transport 74)
- intu (inturned planar cell polarity protein)
- iqcb1 (IQ motif containing B1)
- LOC100494817 (transient receptor potential cation channel subfamily V member 4)
- LOC101731483
- LOC108648942
- lztfl1 (leucine zipper transcription factor like 1)
- ndnfl1 (neuron-derived neurotrophic factor like 1)
- nme5 (NME/NM23 family member 5)
- prom1 (prominin 1)
- prom2 (prominin 2)
- prom3 (prominin 3)
- rsph3 (radial spoke head 3)
- togaram1 (TOG array regulator of axonemal microtubules 1)
- togaram2 (TOG array regulator of axonemal microtubules 2)
- trpv3 (transient receptor potential cation channel, subfamily V, member 3)
- trpv4 (transient receptor potential cation channel, subfamily V, member 4)
- trpv4l (transient receptor potential cation channel, subfamily V, member 4 like, gene 1)
- trpv4l.2 (transient receptor potential cation channel, subfamily V, member 4 like, gene 2)
- trpv4l.3 (transient receptor potential cation channel, subfamily V, member 4 like, gene 3)
- tub (TUB bipartite transcription factor)
- tulp1 (TUB like protein 1)
- tulp2 (TUB like protein 2)
- tulp3 (TUB like protein 3)
- txndc15 (thioredoxin domain containing 15)
- ush1c (USH1 protein network component harmonin)
- whrn (whirlin)
- XB5813854 (provisional ortholog of ankyrin repeat domain 52)

Further genes annotated to more specific terms (269):
abhd2, adgb, agbl2, ahi1, ak8, arl13a, arl6, arr3, atxn10, bbs1, bbs2, bbs5, bbs7, bbs9, bend5, cc2d2a, ccdc181, ccdc39, cdc14a, cep126, cep162, cep164, cep19, cep20, cep290,
cep78, cep83, cep89, cfap107, cfap126, cfap161, cfap206, cfap210, cfap251, cfap300, cfap36, cfap410, cfap418, cfap43, cfap44, cfap45, cfap52, cfap57, cfap61, cfap65, cfap69, cfap70, cfap91, cib2, clrn1,
cngb1, cngb3, cyb5d1, dcdc2, dld, dnaaf19, dnaaf8, dnah1, dnah10, dnah11, dnah12, dnah2, dnah3, dnah5, dnah7, dnah9, dnai2, dnai3, dnai4, dnai7, dnajb13, dnal1, dnal4, dnali1, drc1,
drc2, drc4, drc7, drc8, drd1, dync2h1, dync2i1, dync2i2, dync2li1, dzip1, dzip1l, efcab7, efhb, efhc1, efhc2, ehd1, entr1, evc, evc2, fam161a, fbf1, gna11, gnaq, gnat2, gpr161,
guca1a, guca1al, guca1b, guca1bl, guca1c, gucy2d, gucy2f, ift46, ift88, iftap, impg1, iqcg, iqub, itf54, KIAA0586, kifap3, lca5, LOC100145115, LOC100379842, LOC100486474, LOC100488102, LOC100488188, LOC100489056, LOC100489248, LOC100489435,
LOC100490189, LOC100490346, LOC100490937, LOC100493511, LOC100493599, LOC100496251, LOC100497171, LOC100497279, LOC100497531, LOC100497718, LOC100497987, LOC100498474, LOC101730880, LOC101730911, LOC101731958, LOC101734221, LOC101735025, LOC105946870, LOC105947023, LOC116407732, LOC116407810, LOC116407811, LOC116408257, LOC116409496, LOC116409788,
LOC116410516, LOC116410971, LOC116411000, LOC116411510, lrrc51, lyar, magi2, mkks, mns1, morn5, mosmo, nedd1, nin, nme7, nphp4, nphp4.2, nubp2, ocrl, odad1, odad4, odf2, ofd1, opn1lw, opn1sw, opn1sw2,
opn3, opn5, opn6a, opn7a, opn7b, opn8, opnpl [provisonal], opnpp, opnpt, pcare, pcdh15, pcm1, pdc, pde6a, pde6b, pde6g, pde6h, pgm1, pierce2, pkd2l1, poc1a, poc5, ptchd3, rho, ropn1l,
rp1l1, rp2, rsph1, rsph10b, rsph6a, rsph9, rttn, sag, saxo2, scnn1a, sec16a, septin2, septin4, septin5, septin7, snap29, sord, spaca9, spag16, spag17, spag6, spata4, spata7, spef1, spef2,
spmip8, ssna1, ssx2ip, ssx2ipl, stard10, stard15, strc, tacr1, tacr3, tapt1, tbc1d31, tctn1, tctn2, tmem107, tmem17b, tmem17l, tmem216, tmem231, tmem67, tmtopn2, tmtopnb, tmtops, topors, ttbk2, ttc29,
ttc8, ttll1, ttll11, ttll13, ttll2, ttll3, ttll4, ttll5, ttll7, ttll9, umod.3, ush1g, ush2a, vcan, wdpcp, wdr11, wdr35, wtip, XB5856770

GO term: cilium
A specialized eukaryotic organelle that consists of a filiform extrusion of the cell surface and of some cytoplasmic parts. Each cilium is largely bounded by an extrusion of the cytoplasmic (plasma) membrane, and contains a regular longitudinal array of microtubules, anchored to a basal body.
Identifier: GO:0005929
Synonyms: eukaryotic flagellum; microtubule-based flagellum
Parent terms: is a membrane-bounded organelle; is a plasma membrane bounded cell projection
Child terms with annotated genes: motile cilium (84); BBSome (6); ciliary rootlet (2); ciliary transition zone (33); ciliary basal body (71); ciliary membrane (35); ciliary plasm (124); ciliary transition fiber (5); ciliary tip (3); ciliary inversin compartment (1); ciliary base (11); non-motile cilium (80)
